PGM5 (Homo sapiens): relations recorded in curated interaction databases

PGM5 interacts with DMD (HPRD) [PMID 7890770]; GPI (BioGRID) [PMID 26344197]; GYG1 (BioGRID) [PMID 26344197]; HSPE1 (BioGRID) [PMID 26344197]; KYAT3 (BioGRID) [PMID 26344197]; PGM3 (BioGRID) [PMID 26344197]; SOD1 (BioGRID) [PMID 26344197]; TALDO1 (BioGRID) [PMID 26344197]; UTRN (BioGRID/HPRD) [PMID 7589238]; VCL (BioGRID) [PMID 22939629].